# GCN3

Organism: Saccharomyces cerevisiae
Source: YeastEnrichr library PPI Hubs BioGRID 2018
Set type: interaction partners of the named gene

Genes (53):
- AAP1 (arginine/alanine aminopeptidase)
- APL3 (Apl3p)
- BFR1 (Bfr1p)
- BGL2 (glucan 1,3-beta-glucosidase)
- BIT2 (Bit2p)
- CBP6 (Cbp6p)
- CCT4 (chaperonin-containing T-complex subunit CCT4)
- CHC1 (clathrin heavy chain)
- CRM1 (exportin CRM1)
- FAA1 (long-chain fatty acid-CoA ligase FAA1)
- FHL1 (Fhl1p)
- FKH1 (forkhead family transcription factor FKH1)
- FRS2 (phenylalanine--tRNA ligase subunit alpha)
- GCD1 (translation initiation factor eIF2B subunit gamma)
- GCD11 (translation initiation factor eIF2 subunit gamma)
- GCD2 (translation initiation factor eIF2B subunit delta)
- GCD6 (translation initiation factor eIF2B catalytic subunit epsilon)
- GCD7 (translation initiation factor eIF2B subunit beta)
- GCN3 (translation initiation factor eIF2B subunit alpha)
- GIS2 (mRNA-binding translational activator GIS2)
- GUF1 (GTPase GUF1)
- GUT1 (glycerol kinase)
- HRR25 (serine/threonine protein kinase HRR25)
- HXT7 (hexose transporter HXT7)
- IFA38 (ketoreductase)
- IMD3 (IMP dehydrogenase IMD3)
- IST1 (Ist1p)
- LSM1 (Lsm1p)
- LSM5 (RNA-binding protein LSM5)
- MCX1 (Mcx1p)
- MKT1 (Mkt1p)
- NAB2 (mRNA-binding protein NAB2)
- NDE1 (NADH-ubiquinone reductase (H(+)-translocating) NDE1)
- NPA3 (GTPase NPA3)
- PET9 (ADP/ATP carrier protein PET9)
- PLN1 (Pln1p)
- PPA2 (inorganic diphosphatase PPA2)
- RVB1 (RuvB family ATP-dependent DNA helicase pontin)
- SLC1 (1-acylglycerol-3-phosphate O-acyltransferase SLC1)
- SLF1 (Slf1p)
- SLT2 (mitogen-activated serine/threonine-protein kinase SLT2)
- SPB4 (ATP-dependent RNA helicase SPB4)
- SSB2 (Hsp70 family ATPase SSB2)
- SUI2 (translation initiation factor eIF2 subunit alpha)
- SUI3 (translation initiation factor eIF2 subunit beta)
- TMA23 (Tma23p)
- TOM1 (E3 ubiquitin-protein ligase TOM1)
- TRP3 (bifunctional anthranilate synthase/indole-3-glycerol-phosphate synthase)
- TRP5 (tryptophan synthase TRP5)
- VAM6 (Vam6p)
- VMA8 (H(+)-transporting V1 sector ATPase subunit D)
- VPS8 (CORVET complex membrane-binding subunit VPS8)
- YHM2 (Yhm2p)
